# Nkx2-5

Organism: Mus musculus
Source: miEAA, TransmiR Transcription factors precursor

microRNAs (69):
mmu-mir-101c, mmu-mir-103-1, mmu-mir-1191b, mmu-mir-12180, mmu-mir-12202, mmu-mir-133a-1, mmu-mir-143, mmu-mir-145a, mmu-mir-17, mmu-mir-18a, mmu-mir-1951, mmu-mir-19a, mmu-mir-19b-1, mmu-mir-1b, mmu-mir-208a, mmu-mir-20a, mmu-mir-2139, mmu-mir-301a, mmu-mir-3057, mmu-mir-3064, mmu-mir-3083b, mmu-mir-3084-1, mmu-mir-3087, mmu-mir-3091, mmu-mir-3099,
mmu-mir-30d, mmu-mir-328, mmu-mir-339, mmu-mir-455, mmu-mir-5121, mmu-mir-5125, mmu-mir-5126, mmu-mir-5619, mmu-mir-5709, mmu-mir-6236, mmu-mir-6352, mmu-mir-6407, mmu-mir-6418, mmu-mir-6546, mmu-mir-6715, mmu-mir-678, mmu-mir-688, mmu-mir-6897, mmu-mir-6900, mmu-mir-6910, mmu-mir-6911, mmu-mir-6916, mmu-mir-6917, mmu-mir-6921, mmu-mir-6922,
mmu-mir-6929, mmu-mir-6931, mmu-mir-6933, mmu-mir-6943, mmu-mir-6948, mmu-mir-6951, mmu-mir-6967-1, mmu-mir-6967-2, mmu-mir-6968, mmu-mir-7024, mmu-mir-7032, mmu-mir-7053, mmu-mir-7054, mmu-mir-7065, mmu-mir-709, mmu-mir-719, mmu-mir-8107, mmu-mir-877, mmu-mir-92a-1
